Organism: Mus musculus
Source: Rat Genome Database disease ontology annotations
Evidence codes: IAGP association of genotype and phenotype; ISO sequence orthology

Genes annotated directly (7):
- Ttn (titin): IAGP from MouseDO; ISO from CTD; ISO from OMIM; 1 more
- Dsc2 (desmocollin 2): ISO from ClinVar PMID:18678517
- Dsp (desmoplakin): ISO from ClinVar PMID:24033266
- Flna (filamin, alpha): ISO from ClinVar PMID:25326637
- Srpk3 (serine/arginine-rich protein specific kinase 3): ISO from ClinVar PMID:25741868
- Axin2 (axin 2): ISO from ClinVar PMID:25741868
- Ndufa9 (NADH:ubiquinone oxidoreductase subunit A9): ISO from ClinVar PMID:25326637

Disease: autosomal recessive limb-girdle muscular dystrophy type 2J
An autosomal recessive limb-girdle muscular dystrophy that has material basis in homozygous mutation in the titin gene (TTN).
Identifier: DOID:0110283
Synonyms: LGMD2J; LGMDR10; muscular dystrophy, limb-girdle, autosomal recessive 10; muscular dystrophy, limb-girdle, type 2J
Parent terms: is a autosomal recessive limb-girdle muscular dystrophy
